Kinase: CAMK4 (calcium/calmodulin dependent protein kinase IV)
Species: Homo sapiens
Database: KEA3, prePPI library
Content: binding partners predicted by PrePPI

Interacting proteins (147):
PRKACA, STK4, CSNK2A1, TLK1, SIK1, LCK, MAP3K9, MAP2K7, CAMKK1, MAP3K8, ERBB3, GRB2, PRKD2, CREBBP, GRK5, CDK13, MAP3K3, MAPK15, TRIB1, GRK2, EPHA3, SBK1, ABL2, RBPJ, GAPDH,
IRAK1, SRPK2, PAK1, PLK2, PRKAR2A, PRKCA, MAP3K14, PTK2, JAK3, OBSCN, AURKA, MAP3K1, OXSR1, DAPK2, BMX, TRIB2, MAST3, PHKG2, EPHA4, RPS6KB1, CDK1, PRKCQ, MAPKAPK2, SGK2, PRKCE,
NOS1, RPS6KA4, MAP4K1, NEDD4, YWHAZ, AKT3, RELA, CAMK2G, MAST1, STK11, YWHAE, PRKCZ, CSNK1A1, MAP3K7, CDK14, CABIN1, BMPR2, ZAP70, ABL1, CDK20, RPS6KA5, CDK11B, MATK, TRIB3, MAPK8,
SGK3, TXK, PRKY, CAMK2D, ERN2, MAPK4, HSP90AA1, PRKX, STK38L, CAMKK2, HDAC4, MAP3K11, YWHAQ, CHUK, RPS6KA2, MARK2, PRKD1, LATS1, PRKAA1, ROR1, KALRN, CSNK2A3, SIK2, RPS6KA3, HSP90AB1,
CD8A, JAK2, PNCK, MAP3K5, NOTCH1, PRKACB, PLK1, MAP3K4, STK32B, DYRK1B, CASK, MAST4, CDK10, DCLK2, KSR1, MAPKAPK5, CDK2, JAK1, MAP3K10, GSK3B, SPEG, KIT, FYN, CAMK2A, IKBKB,
CAMK2B, CIT, DAPK1, PRKCD, MAST2, EGFR, STK17B, MYLK, MAP3K20, LIMK1, CDK5R1, ITK, CDK15, CSNK1E, ERBB2, AKT1, TGFBR1, SRC, PRKCB, CAMK4, CDK9, PDPK1
